Organism: Homo sapiens
Source: GeneSigDB
Tissue: Breast
Study organism: Human
Platform: Custom cDNA Array
Source paper: PMID 16518402, SuppTable31

Genes (39):
HMOX1 ELK1 PER1 BLK RPS19 POLD2 PSEN2 MDM2 SMAD7 MSN SLC4A2 XPO7 HIF1A MCM7 FXN MYBL2 POLR3D TOMM20 NOTCH4 H2AZ1 PRKDC TOP1 APP INSR NTHL1
NHERF2 LBR CLNS1A PTEN NOP2 DBI HERPUD1 E2F1 TCIRG1 PPID IL11RA SRM RIDA AMPD2

Signature: Breast_Adler06_39genes
SuppTable 3. MYC target genes that are co-activated by CSN5 expression. Listed are the MYC target genes whose expression is significantly increased by co-expression of MYC and CSN5 compared to MYC alone. Genes are listed in order of decreasing significance by false discovery rate.
